# Dnase1l3

Organism: Mus musculus
Source: miEAA, miRTarBase mature

microRNAs (7):
- mmu-miR-466d-5p
- mmu-miR-466k
- mmu-miR-3102-5p
- mmu-miR-466i-5p
- mmu-miR-466f
- mmu-miR-466l-5p
- mmu-miR-675-5p
